# type 2 fibroblast growth factor receptor binding

Organism: Macaca mulatta
Source: Gene Ontology annotations
Aspect: molecular function
Evidence codes: IBA biological aspect of ancestor; IEA electronic annotation

Binding to a type 2 fibroblast growth factor receptor (FGFR2).

Genes annotated directly (4):
- FGF18 (fibroblast growth factor 18): enables, IBA; IEA
- FGF8 (fibroblast growth factor 8): enables, IBA
- FGF7 (fibroblast growth factor 7): enables, IBA
- FGF10 (fibroblast growth factor 10): enables, IBA; IEA

Identifier: GO:0005111
Synonyms: FGFR2 binding; heartless binding
Parent terms: is a fibroblast growth factor receptor binding
